SLC17A1 (Homo sapiens): relations recorded in curated interaction databases

SLC17A1 interacts with PDZK1 (BioGRID/HPRD) [PMID 14531806].